# positive regulation of cell motility

Organism: Caenorhabditis elegans
Source: Gene Ontology annotations
Aspect: biological process
Evidence codes: ISS sequence or structural similarity

Any process that activates or increases the frequency, rate or extent of cell motility.

Genes annotated directly (1):
- cfap-20 (Cilia- and flagella-associated protein 20): involved in, ISS

Further genes annotated to more specific terms (32):
akt-1, akt-2, bar-1, cacn-1, ced-1, ced-10, ced-12, ced-2, ced-6, ced-7, cfz-2, cwn-1, cwn-2, egl-20, gsk-3, hlh-12, hlh-2, ina-1, lin-18, lin-44, mab-20, mig-1, mig-13, mom-2, mom-5,
plc-3, pvf-1, rig-6, smp-1, smp-2, snf-10, unc-53

Identifier: GO:2000147
Synonyms: positive regulation of cell locomotion; positive regulation of movement of a cell
Parent terms: is a positive regulation of locomotion; is a positive regulation of cellular process; is a regulation of cell motility
Regulates: positively regulates cell motility
Child terms with annotated genes: positive regulation of cell migration (31); positive regulation of amoeboid sperm motility (1)
